Organism: Mus musculus
Source: miEAA, miRWalk GO mature

microRNAs (24):
- mmu-miR-7b-5p
- mmu-miR-127-3p
- mmu-miR-24-3p
- mmu-miR-15a-5p
- mmu-miR-9-5p
- mmu-miR-362-5p
- mmu-miR-124-3p
- mmu-miR-301b-3p
- mmu-miR-425-5p
- mmu-miR-30e-5p
- mmu-miR-758-3p
- mmu-miR-340-5p
- mmu-miR-136-5p
- mmu-miR-324-3p
- mmu-miR-297a-5p
- mmu-let-7b-5p
- mmu-miR-541-5p
- mmu-miR-17-5p
- mmu-miR-34b-5p
- mmu-miR-19b-3p
- mmu-miR-223-3p
- mmu-miR-181a-5p
- mmu-miR-149-5p
- mmu-miR-26a-5p

microRNA set: GO0003777 microtubule motor activity
